# ZNF107 (zinc finger protein 107)

Organism: Homo sapiens
Source: ChEA3 tissue library, cervix
Content: genes co-expressed with the factor in samples of this tissue

Co-expressed genes (300):
ZNF782, ZNF678, KANSL1L, NUP42, CATSPER2, PAPOLG, ZNF440, SIX4, SEPTIN14, RNF32, SNX16, ZNF587, TIAL1, TLK2, RIC8B, DCUN1D4, ODF2L, CCDC150, TRIM37, SEPTIN7P2, ZNF17, C12orf60, INTS8, GCC2, ZMYM6,
ZNF365, HTN1, CEP57L1, CCDC93, ANGEL2, UBAP1L, LRCH3, NIBAN3, TTC21B, TMEM106B, PPP2R3A, GRAMD1C, L2HGDH, ZNF558, ZNF487, COL28A1, ZNF519, AKAP5, ZNF326, THAP9, MBD5, ZNG1A, YIPF4, ZCWPW2, GTF2H2,
TMEM67, ZNF552, ZNF573, CTC-559E9.6, ZNF417, RP11-153M7.3, INTS2, DYNC2LI1, GSG1, NCOA3, SHPRH, SUDS3, PRMT8, SLC6A11, ZNF8, AC008132.13, RAB36, SRP72P2, CIART, FAM227A, AC007040.11, GDPD1, TTPAL, RNF180, ZNF654,
AC145141.1, SEC22A, RAD9B, RP11-648O15.1, PRORY, TBC1D32, DBR1, ZNF543, MAPK8, GPR27, GPR4, ING5, QTRT2, CLN8, SUCLG2P4, IRAK1BP1, HERC2P5, AC027612.3, ZNF432, NPM1P27, PMCHL2, HERC2P8, SNX18P12, GRB14, PPM1K,
NSG1, ZSWIM7, ZNF485, DNAH7, UGT1A1, DSCAM, HMGN2P3, GFOD1, NBEAP1, SNX29P2, CCDC157, PCDHGA8, PDE1B, CHRNA3, NPAP1P2, RP11-74M13.4, NLGN4Y, PPP1R14BP2, CLUL1, ANKRD18B, ZNF33A, ZNF461, CRB3, RMDN1, MYO18A,
ZNF418, HACE1, ILDR1, ABCC13, ZFP2, EXPH5, OTUD6A, UGT2A1, LGALS14, ZFP62, GFRA1, SLC35F5, RP11-805F19.4, RBM25, THAP6, ZNF99, OSBPL2, APPBP2, CEP78, ZNF181, UGGT2, TRAPPC2, RPS11P6, TTLL10, ZNF670-ZNF695,
ACADSB, MAVS, ZRANB3, FREM2, TYW5, ZNF250, GEN1, RP11-262D11.2, USP45, SOCS4, MYH13, ATP12A, LRRTM4, AC138517.6, AC068044.1, TENT2, LRRC58, AC126365.1, RBMXP2, MYH4, TOGARAM1, RPL12P42, RAC1P4, CH17-125A10.1, LAMB4,
ZIC4, OR7E21P, RP1-140J1.4, SNX18P14, CCP110, KRTAP5-4, ZNF639, KNG1, RP11-231P20.6, MTX3, DNM1P46, SPTSSB, MCHR2, FAM197Y2, SMC6, LRRC43, PPIAP13, KRT18P51, RP11-417N10.5, ZNF595, HNRNPA1P43, KRT8P24, HNRNPABP1, SHANK2, DICER1,
CCDC60, RAMP3, CCDC144NL, BRWD1, HAVCR1, MIOS, DFFB, HAUS3, ADCY1, DMGDH, PANK1, AC136289.1, ARFGEF1, WFDC11, RASL10A, RBMX, KRTCAP3, SLC39A5, CALM2P2, UBN2, TFDP2, CEPT1, MDM2, GLYATL2, ANKRD36BP2,
POTEE, CEP112, RP11-58E21.1, CTD-2349B8.1, GTPBP10, ZNF829, GK5, RP4-673D20.3, SPPL2A, PPM1D, ZNF101, ZNF37A, TRIM69, EXD1, SLC30A8, KCNMB2, AC008072.1, S100PBP, LRRC37A5P, INSL3, ZNF680, PANK3, COX18, GOLGA2P9, ABCC9,
RP3-499B10.3, C6orf141, RELN, DDX50P1, P2RX2, SYTL2, N4BP2L2, FNBP1P1, WASHC4, SAR1B, NOXO1, ATXN1, REV3L, CRCP, RGS11, CSPP1, BEND7, AIRIM, ASB3, TAF8, NRL, GRAMD4P3, NOTO, BCAS1, ZMYM2,
NDUFAF7, PLEKHA1, PNLIPP1, DZANK1, NRROS, ZSCAN30, CARF, CTB-50L17.14, ZNF674, KCNA7, MRO, ZNF826P, TLR7, POLN, AC074019.2, KRT8P18, TEKT3, SKA2P1, ZNF321P, SUN3, ZNF721, CTD-2026D20.3, ZNF264, ETNK1, USP33
